Transcription factor: IRX6 (iroquois homeobox 6)
Species: Homo sapiens
Database: ChEA3 tissue library, endocrine glands
Content: genes co-expressed with the factor in samples of this tissue

Co-expressed genes (300):
HS3ST6, ALDH3A1, SH2D4B, RP11-296A16.1, CTD-2026G22.1, SPATA9, MMP27, DBX2, RP3-369A17.6, TNNT1, RP5-874C20.8, CYP3A7-CYP3A51P, CTC-260E6.2, MYL2, TNNT3, CATSPER3, SLN, YBX3, CTD-2027I19.2, WDR38, TRDN, THPO, TSKS, AURKC, CANX,
PROC, SBK3, XPNPEP2, TNNI2, SPMIP6, C1orf87, RASL10A, SLC5A11, RP11-169K16.8, AMPD1, LARP4P, TMEM59, CFAP61, OPN4, CES1P1, CRHR2, ASIP, ASGR2, PMF1-BGLAP, RASGEF1C, SELENOV, DHRS7C, RPS16, AC002310.11, ART5,
ANKDD1B, THSD7B, ARPC4-TTLL3, HNRNPDL, ZFP91-CNTF, NT5C3AP1, FLNC, JAKMIP1, C9orf43, IL18RAP, LOC102724594, VIP, RP11-578F21.6, TMEM151A, TTLL10, THRAP3P1, ACTN2, TAC1, RIBC1, KCNE2, SMTNL1, MAT2B, ODAM, RAP1A, STYK1,
APOBEC3H, GOLGA8K, SPEF1, UNC45B, TNNI1, RGS7, GDF10, TULP2, SPINK5, GLI1, ANGPTL8, RP11-443P15.2, FUBP3, BMX, MYH15, MYOZ1, SLC6A12, SEL1L2, EBF3, ZKSCAN8P1, ASB14, MTMR14, SLC26A9, MAP7D1, AC002985.3,
RP1-130H16.18, TRIM63, TBX22, CUTC, CRYZ, CCDC47, MYF6, EGF, PPP1R36, AIMP1, CAVIN4, VIT, TREH, SH2D2A, ABLIM2, NRG3, KRI1, LARP7, WEE2, CSDE1, NSMCE4A, SERPINF2, ZNF30, ENO3, TAS2R14,
GLRA4, NPAS1, MBIP, GOLGA8VP, EIF1, DSCAML1, ING4, PPP1R3F, KCNH8, HSPA4, RP11-548K23.11, PRAP1, BBOX1, CACNG6, BAG3, MAGOH, ZNF622, RBM11, KRABD1, BFSP1, ZHX1-C8orf76, ZFP2, KEAP1, DTX2P1, MBD2,
ATP6V0C, PRRG2, ALKBH2, CNTN3, FBXL5, NRAP, THRAP3, FHL1, PARD6A, C10orf90, ERC2, GSTM1, MROH2A, CES1, MIOS, FIP1L1, ELAVL4, PDE1A, CTNNAL1, RAD21L1, SLC2A9, COP1, TMEM87A, NSMCE1, DNAI1,
ARPP21, REM1, GAL3ST1, VTI1BP1, SLC26A5, TRA2A, UPF2, HYI, AC008074.1, SLC6A13, CCNP, PHOSPHO2, GABRD, DDX23, CASC3, DCAF6, SHD, XIRP2, SFTPD, INTS10, STX19, RBM34, AMD1P3, RSPH1, LEP,
INMT-MINDY4, LGI4, C11orf52, USH1C, PCDH19, HR, RBAK-RBAKDN, CIRBP, HNRNPUL2-BSCL2, KLHDC9, CFAP46, KCNQ4, ILKAP, DNAJA2, DDX24, SPA17, GLIS1, IL15RA, DYNC1I1, RPL28, PES1, ALG1L1P, ZDHHC1, CLEC5A, MORN1,
NCAPH2, TDRD10, ZMAT2, MSANTD3-TMEFF1, CHRND, VIPR1, KLRG2, GLOD5, TMEM176B, PEX14, CASQ1, MYRIP, CPQ, PTPRA, MT1G, RP11-343C2.11, SECTM1, CCDC192, GORASP2, BEND5, TOR1AIP1, RGS14, TTC13, CARMIL3, CD1D,
LRRFIP2, RMP64, ZNF76, MAST2, CTD-2583A14.10, SYCP2, HAAO, SEMA5B, MYO3A, KIAA1755, ZNF653, CALCOCO1, TRPM5, VPS37D, P2RX5, SELENOS, RP11-793H13.10, TECTA, RAPGEFL1, MAPKAPK3, C8G, SLC4A1AP, RAP1GAP, HSPA12B, GCK,
CIROZ, IFT54, TLE6, RAD23A, ZFYVE21, ZNF572, EWSR1, RRP36, CCDC61, MMP17, ZBTB49, HHIPL2, WASHC3, STIMATE-MUSTN1, GOLGA5, HOXD3, CBLC, SCNN1G, LYPLAL1, SRSF11, PKIG, GABRA5, NRXN2, DIRC3, NAA80
